# hsa-miR-3167

Organism: Homo sapiens
Source: Harmonizome dataset TargetScan Predicted Conserved microRNA Targets
Set type: microRNA
Association: target gene-microRNA associations predicted using conserved miRNA seed sequences
Measurement: association by computational motif search

Genes (264):
EFHC2, PHC1, NXPH4, NEO1, AGBL3, BEND4, MAP3K20, CEP97, SPAM1, HKDC1, DBN1, TRAPPC8, LPP, MICALL1, CHKA, GRHL1, KLHL6, SHC4, VWDE, EME1, AGL, SF3B1, FAXC, CLIP4, AXIN2,
PJA1, HUWE1, MTF1, TBC1D4, QKI, DNAAF6, POU6F1, KRT20, RRM2B, M1AP, SHISA9, ZDHHC20, GLE1, WAC, RNF103-CHMP3, TNFSF10, CEP19, PRELP, CISD2, CHMP3, NPTN, RPRD2, SIK3, MYL2, CRISPLD1,
SSR2, ZDHHC5, CLLU1, MBNL1, FAF2, UNC5C, ANK1, REEP3, SEMA6A, GLYR1, MAGI2, BICD2, KCNN3, TESK2, CCDC184, ZC3H6, ELAVL1, VTA1, HMGB3, ERLEC1, INHBB, ACVR2B, KPNA6, GLIPR1, HSBP1,
FOXA2, CELF3, SGTB, RIMKLA, DNAJB12, ST8SIA4, LYRM7, TAF4, JAZF1, TOR1B, ABCC4, TFAP2A, SEC62, TMTC3, NEGR1, ZNF322, JARID2, KY, GPRC5B, SMAD2, CLDN8, ZFYVE1, CDV3, FOXM1, TMEM132B,
HOXC13, SLC4A7, GLIS3, RNF207, SAMD8, TANC2, FXR2, PAX6, SYT6, MYCT1, SP2, TEAD3, NAP1L1, NLGN3, SOX17, DGAT1, SELENOT, ADARB2, RAI14, ADAMTS4, PDZD2, ANAPC16, C10orf88, PPP1CB, KIF13B,
CT62, MCCC2, SCARB2, CDC27, BECN1, PHACTR2, XKR4, EDAR, SREK1, ARRDC3, PTPRE, TNIP1, ERC1, IVNS1ABP, CBFA2T3, SHB, CUX2, NR1D1, C1QTNF2, PCDHB5, ARK2C, ACVR1B, LRRTM2, TMEM200B, CALM2,
DPP3, MRPL19, SRGAP2, NUP153, CCDC178, KLHDC8A, OLFML3, OGT, SCAI, ZDHHC21, CTTNBP2NL, MRPL30, FBXO33, C8orf58, BCL7A, CPEB2, VPS54, SRGAP1, SFT2D3, BAIAP2, HYCC1, FAM168B, TAF9B, RASAL2, ARHGEF26,
ZFHX2, STEAP4, OTP, PPFIA3, GPR82, FGF12, SPPL3, NDC1, RXRA, IRGQ, SOX12, TNPO2, NWD1, ESRRB, DCC, HAUS6, DNAJC27, ACSL4, UNC5D, GSK3B, RIMBP2, MED1, EIF1AX, NPR3, ANKH,
MTX3, IMPACT, AKAP6, MTDH, ZNF652, KDM5A, ENY2, PAPOLG, KLHDC10, AGO1, HNRNPU, GPR173, GPCPD1, ABI2, WIZ, DCDC2, MAP4, MTMR3, GARRE1, MDM4, FBXW2, DBT, CACNG2, BBX, SAP30L,
PHLDA1, ANKRD13C, KLHL15, FMN1, HELZ, TMEM182, CREB5, TMEM237, TSHZ2, MRPL17, TMEM242, ATXN1, ERBB4, SIK2, NLN, PURB, SPATS2L, C2orf72, PTPRD, RTKN2, ARL3, POU2F1, MAF, ZFHX3, NFIA,
PGM2L1, TGFBR1, EPHA5, IL6R, PLEKHM3, WBP1L, ONECUT2, KPNA4, SELENON, PARVA, SMAD5, CTC1, S1PR2, MAP3K2

Link: http://www.targetscan.org/cgi-bin/targetscan/vert_70/targetscan.cgi?mirg=hsa-miR-3167
